# HUNS1

Organism: Homo sapiens
Source: Harmonizome dataset CCLE Cell Line Gene Mutation Profiles
Set type: cell line
Association: gene-cell line associations by mutation of gene in cell line
Measurement: gene mutation by hybrid capture sequencing

disease: hybridoma fusion partner (Cell Line Ontology, CLO_0004298)

Genes (113):
- NPR1 (natriuretic peptide receptor 1)
- NCOA3 (nuclear receptor coactivator 3)
- LRP2 (LDL receptor related protein 2)
- PREX2 (phosphatidylinositol-3,4,5-trisphosphate dependent Rac exchange factor 2)
- ITPR2 (inositol 1,4,5-trisphosphate receptor type 2)
- CHD1 (chromodomain helicase DNA binding protein 1)
- EIF4A1 (eukaryotic translation initiation factor 4A1)
- ABL1 (ABL proto-oncogene 1, non-receptor tyrosine kinase)
- SOCS3 (suppressor of cytokine signaling 3)
- CEP43 (centrosomal protein 43)
- MCF2 (MCF.2 cell line derived transforming sequence)
- FLI1 (Fli-1 proto-oncogene, ETS transcription factor)
- ILK (integrin linked kinase)
- AAK1 (AP2 associated kinase 1)
- NR1H2 (nuclear receptor subfamily 1 group H member 2)
- PRKCA (protein kinase C alpha)
- MYH1 (myosin heavy chain 1)
- MGA (MAX dimerization protein MGA)
- LZTR1 (leucine zipper like post translational regulator 1)
- TSC1 (TSC complex subunit 1)
- TPR (translocated promoter region, nuclear basket protein)
- FLNC (filamin C)
- GLG1 (golgi glycoprotein 1)
- CCR6 (C-C motif chemokine receptor 6)
- SIX4 (SIX homeobox 4)
- NSD1 (nuclear receptor binding SET domain protein 1)
- LDLR (low density lipoprotein receptor)
- EP300 (EP300 lysine acetyltransferase)
- MET (MET proto-oncogene, receptor tyrosine kinase)
- MAP3K1 (mitogen-activated protein kinase kinase kinase 1)
- RPS6KC1 (ribosomal protein S6 kinase C1)
- TG (thyroglobulin)
- TENM1 (teneurin transmembrane protein 1)
- ADGRG4 (adhesion G protein-coupled receptor G4)
- FBN2 (fibrillin 2)
- ERBB3 (erb-b2 receptor tyrosine kinase 3)
- MAPKBP1 (mitogen-activated protein kinase binding protein 1)
- NCAPD3 (non-SMC condensin II complex subunit D3)
- CAMK2A (calcium/calmodulin dependent protein kinase II alpha)
- PTK2 (protein tyrosine kinase 2)
- PRKDC (protein kinase, DNA-activated, catalytic subunit)
- LRRC7 (leucine rich repeat containing 7)
- MAML3 (mastermind like transcriptional coactivator 3)
- TTBK1 (tau tubulin kinase 1)
- IRF4 (interferon regulatory factor 4)
- NYNRIN (NYN domain and retroviral integrase containing)
- GLI2 (GLI family zinc finger 2)
- MLKL (mixed lineage kinase domain like pseudokinase)
- FN1 (fibronectin 1)
- TTN (titin)
- NRAS (NRAS proto-oncogene, GTPase)
- MYLK3 (myosin light chain kinase 3)
- MYH11 (myosin heavy chain 11)
- FLNB (filamin B)
- MN1 (MN1 proto-oncogene, transcriptional regulator)
- BCR (BCR activator of RhoGEF and GTPase)
- TEC (tec protein tyrosine kinase)
- MAPK8 (mitogen-activated protein kinase 8)
- DNAH8 (dynein axonemal heavy chain 8)
- PDK1 (pyruvate dehydrogenase kinase 1)
- MYT1 (myelin transcription factor 1)
- GHR (growth hormone receptor)
- MAPK11 (mitogen-activated protein kinase 11)
- NCAM1 (neural cell adhesion molecule 1)
- KLK7 (kallikrein related peptidase 7)
- DLC1 (DLC1 Rho GTPase activating protein)
- TRIM42 (tripartite motif containing 42)
- SOX2 (SRY-box transcription factor 2)
- TRIM33 (tripartite motif containing 33)
- SACS (sacsin molecular chaperone)
- TRIP11 (thyroid hormone receptor interactor 11)
- STAG3 (STAG3 cohesin complex component)
- AURKC (aurora kinase C)
- TRRAP (transformation/transcription domain associated protein)
- CACNB2 (calcium voltage-gated channel auxiliary subunit beta 2)
- EPHB4 (EPH receptor B4)
- LMTK2 (lemur tail kinase 2)
- MAML2 (mastermind like transcriptional coactivator 2)
- MAP3K14 (mitogen-activated protein kinase kinase kinase 14)
- CLTCL1 (clathrin heavy chain like 1)
- TIAM1 (TIAM Rac1 associated GEF 1)
- SEPTIN5 (septin 5)
- MAMDC4 (MAM domain containing 4)
- SEMA5B (semaphorin 5B)
- BRD2 (bromodomain containing 2)
- PRKG1 (protein kinase cGMP-dependent 1)
- ASPH (aspartate beta-hydroxylase)
- ERG (ETS transcription factor ERG)
- VEGFC (vascular endothelial growth factor C)
- PAX3 (paired box 3)
- RBPJ (recombination signal binding protein for immunoglobulin kappa J region)
- TRIM67 (tripartite motif containing 67)
- INHBA (inhibin subunit beta A)
- BIRC6 (baculoviral IAP repeat containing 6)
- PTPRC (protein tyrosine phosphatase receptor type C)
- MAST4 (microtubule associated serine/threonine kinase family member 4)
- EIF4E (eukaryotic translation initiation factor 4E)
- MEF2A (myocyte enhancer factor 2A)
- RECQL4 (RecQ like helicase 4)
- CNTN5 (contactin 5)
- SP140 (SP140 nuclear body protein)
- RAD50 (RAD50 double strand break repair protein)
- GRIA3 (glutamate ionotropic receptor AMPA type subunit 3)
- BRSK2 (BR serine/threonine kinase 2)
- SPRY2 (sprouty RTK signaling antagonist 2)
- ASPSCR1 (ASPSCR1 tether for SLC2A4, UBX domain containing)
- RICTOR (RPTOR independent companion of MTOR complex 2)
- TPPP (tubulin polymerization promoting protein)
- DYRK4 (dual specificity tyrosine phosphorylation regulated kinase 4)
- ADAM17 (ADAM metallopeptidase domain 17)
- TRIM36 (tripartite motif containing 36)
- ETV1 (ETS variant transcription factor 1)
- AKAP12 (A-kinase anchoring protein 12)
